Organism: Homo sapiens
Source: Enrichr library Jensen COMPARTMENTS
Set type: proteins located in a subcellular compartment
Resource: http://compartments.jensenlab.org/

Genes (24):
AIFM3, ALCAM, ATF1, CASP3, CASP7, CD163, EPCAM, FOXO3, H2AX, JUN, LMNB1, MAP2K5, MAPK7, MLANA, MRC1, MSR1, PARP1, PIR, PLAU, PLAUR, PTPN13, RFX6, RIPK3, TRAF3

Set: Cytoplasmic chromatin
